microRNA set: cyclin-dependent protein kinase activating kinase activity (GO:0019912)
Species: Mus musculus
Database: miEAA, GO Annotations indirect mature

microRNAs (6):
mmu-miR-10b-5p, mmu-miR-291a-3p, mmu-miR-291b-3p, mmu-miR-294-3p, mmu-miR-295-3p, mmu-miR-302d-3p
